# LOC100129931

Organism: Homo sapiens
Source: miEAA, NPInter precursor

microRNAs (3):
- hsa-mir-32
- hsa-mir-411
- hsa-mir-6807
